familial hypofibrinogenemia
Homo sapiens, GenCC gene-disease validity submissions

Identifier: MONDO:0015096

Genes (3):
- FGA (fibrinogen alpha chain): supportive (autosomal dominant, Orphanet) PMID:17295221 PMID:18676163
- FGB (fibrinogen beta chain): supportive (autosomal dominant, Orphanet) PMID:17295221
- FGG (fibrinogen gamma chain): supportive (autosomal dominant, Orphanet) PMID:17295221 PMID:18676163
